# Circulating activated B cell, Peripheral blood

Organism: Homo sapiens
Source: CellMarker 2.0
Tissue: Peripheral blood
Condition: normal

Marker genes (3):
- IgD: experiment (PMID 34103397)
- PRSS3 (serine protease 3): reported as MTG; experiment (PMID 34103397)
- CD19 (CD19 molecule): experiment (PMID 34103397)

Papers: The dynamic epigenetic regulation of the inactive X chromosome in healthy human B cells is dysregulated in lupus patients. Proceedings of the National Academy of Sciences of the United States of America 2021 (PMID 34103397)
